Organism: Mus musculus
Source: miEAA, GO Annotations indirect mature

microRNAs (38):
- mmu-miR-374b-5p
- mmu-miR-21a-5p
- mmu-miR-344e-3p
- mmu-miR-365-3p
- mmu-miR-466f-5p
- mmu-miR-568
- mmu-miR-20a-5p
- mmu-miR-23a-5p
- mmu-miR-181a-5p
- mmu-miR-26b-5p
- mmu-miR-466q
- mmu-miR-466h-5p
- mmu-miR-217-5p
- mmu-miR-148a-3p
- mmu-miR-17-5p
- mmu-miR-301a-3p
- mmu-miR-26a-5p
- mmu-miR-19a-3p
- mmu-miR-499-5p
- mmu-miR-466j
- mmu-miR-18a-5p
- mmu-miR-144-3p
- mmu-miR-152-3p
- mmu-miR-19b-3p
- mmu-miR-687
- mmu-miR-696
- mmu-miR-205-5p
- mmu-miR-214-3p
- mmu-miR-466m-5p
- mmu-miR-3473a
- mmu-miR-369-3p
- mmu-miR-335-3p
- mmu-miR-216a-5p
- mmu-miR-486a-5p
- mmu-miR-410-3p
- mmu-miR-344d-3p
- mmu-miR-494-3p
- mmu-miR-669m-5p

microRNA set: myelin sheath adaxonal region (GO:0035749)
